# colorectal cancer

Organism: Homo sapiens
Source: Harmonizome dataset DISEASES Text-mining Gene-Disease Association Evidence Scores
Set type: disease
Association: gene-disease associations from automated text-mining of biomedical literature
Measurement: association by text-mining

A large intestine cancer that is located_in the colon and/or located_in the rectum. (Human Disease Ontology, DOID_9256)

Genes (1645):
KRAS, NRAS, HRAS, MLH1, MSH2, TP53, TYMS, EGFR, PTGS2, MSH6, PMS2, DPYD, APC, CDH1, NTN1, PIK3CA, MUTYH, KRT20, TOP1, CCND1, VEGFA, AKT1, CASP3, BAX, APOLD1,
TYMP, DCC, CD44, LGR5, PROM1, BIRC5, CDX2, MMP7, HNF4A, CA7, SMAD4, UGT1A1, PCNA, PTEN, MTHFR, MUC2, PMS1, CDKN2A, UGT1A6, MMP9, CTNNB1, ERBB2, MMP2, CDKN1A, EPCAM,
SMUG1, SRC, NEUROG1, NEO1, ODC1, GSTA1, IL2, GSTA2, GSTA4, TGFB1, ERCC1, ZNF135, REEP5, CACNA1G, TNFSF10, GSTA3, IGF1, TGFBR2, GSTM1, BCL2L1, STAT3, CD86, GSTP1, UMPS, MSH3,
MACC1, IGF2, IKZF3, CRABP1, CASP8, IGFBP3, RUNX3, XRCC1, ABCB1, AXIN2, IFNA1, PPARG, GAST, IGF1R, SEPTIN9, MIR21, CD4, CASP9, TIMP1, CEACAM5, MTOR, MUC1, DNMT3B, PLAU, KRT7,
FLT1, AXIN1, VDR, AREG, MLH3, CCNB1, MET, UNC5A, JUN, EPHB2, CEACAM6, HPGD, PARP1, GSTT4, GSTT1, ITGA2, ALPG, ALB, ALPP, ALPL, SFRP2, UGT1A7, ANXA5, TNF, ERCC2,
ESR2, FN1, SLC35A2, CES2, HIF1A, VEGFC, FASLG, XIAP, IL6, RNF43, CDX1, SMAD7, FOXP3, NQO1, CRP, MIR31, LGALS3, OGG1, KDR, BRCA1, DACH1, ESR1, HDAC9, UGT1A10, UGT1A9,
MIR145, BMPR1A, PKM, CDK2, HLTF, MGMT, UNC5C, MDM2, ACTB, DNTT, CYP1A2, ENPP7, LEP, CYP1A1, NAT2, GPX2, EREG, NOCT, GCNA, NOTCH1, INS, WNT3A, ERBB3, TERT, WIF1,
CHEK2, ACTG1, KLF4, FPGS, CLDN7, H3-3B, H3-3A, UGT1A8, DNMT1, H3-7, UPP1, LEF1, ZHX2, PTGS1, BCL2, UNC5B, HPGDS, MMP1, FOS, GUSB, SFRP1, SELE, SMAD2, CALCOCO2, NAT1,
CHFR, CLDN1, WNT5A, CHEK1, LOX, TOMM34, PPARD, VANGL1, CSF2, UGT1A5, FZD7, ICAM1, DCLK1, TGFBR1, CSN1S1, TNFRSF10B, ABCG2, APAF1, CDK4, CD34, HBA1, FASN, CYP2W1, GPX1, BRCA2,
CEACAM1, UGT1A4, RASSF1, HBA2, MYC, PTPRD, ZEB1, UGT1A3, SULT1A1, EIF2AK3, S100A4, XRCC3, CDC25C, H2AX, GSK3B, IL1B, CA9, CDKN1B, MTR, PDCD4, TIMP2, TNS1, NCAM1, CDC42, DHFR,
TPBG, HSPA4, BRAF, GPX4, FGD1, RAC1, KRT19, HDAC1, AURKA, CXCL12, CCKBR, MIR17, FGF2, PLG, CXCL8, CYP2E1, HLA-A, CAT, CTSB, EXO1, HIC1, GRPR, RAC3, MUC5B, CTSD,
PTPN12, GRP, KLK3, MAPK8, GAPDH, IGHV3-30, DVL1, GPX5, GPA33, CDH3, SFRP5, CD68, PTPN11, PEBP1, SOD2, GUCY2C, TMEFF2, LGALS7, SCN10A, GREM1, CSK, CDK8, COL18A1, PGF, PTGER4,
EPHX1, CD24, VEGFB, DIABLO, B3GAT2, DKK4, CD55, CASR, SLC2A1, ASCL2, MIR215, CDK1, OLFM4, NDRG4, TLR4, KRT18, ST6GAL1, NTS, HLA-B, GDF15, DKK1, IGFBP7, ATM, AURKB, GSTT2,
IGFBP2, PTPRT, FUT6, MIR146A, EXOSC10, GSTT2B, NEK8, SST, TSPAN8, TF, CYP27B1, SELENOS, BMP4, POLE, NDRG2, MUC3A, TCF7L2, PUF60, PLA2G2A, SMAD3, CDH17, CSE1L, MTRR, TSPO, GZMB,
HMGB1, EIF4EBP1, BCL9L, NR1I2, REG4, CASP7, IFNA2, CD82, GSTM2, SELENOF, NANOG, CXCR4, GLI1, PBK, BMP3, GLB1, PCCA, RECK, IL10, GALNT12, KLRK1, SPHK1, ETS1, FUT4, TIMP3,
COLCA1, CYP2C9, ALX4, TAP1, CASD1, ALDH2, CRYZ, FUT3, FSCN1, SOX2, MAPK3, FHIT, MMP3, PHLPP1, SPP1, AFP, DKK3, RBCK1, BNIP3, TNS4, FBXW7, KDM4B, CDH2, TCF7, NOD2,
SASH1, POU2AF3, LCK, PRRC2A, ALOX5, TFAP2E, BIRC3, HDAC2, ACVR2A, MGAT5, MS4A12, CYP1B1, PTGES, BECN1, TFF3, ELAVL1, SI, ABCC2, BSG, SIAH1, MIR137, ITGB1, TJP1, HS3ST2, EGR1,
MMP11, MAPK14, PER2, GGH, EPHB3, ERBB4, CXCR2, BIRC2, MFAP3L, PAK1, PLK1, RET, PPARA, ABCC3, RHPN2, CXCL1, SLC5A8, SYNE1, SAMM50, POU2AF2, CTNND1, PHLPP2, F2, PTPA, CTNNA1,
RSPO2, PTPRJ, SATB1, SNAI1, CYP24A1, PPIG, NFE2L2, TIAM1, CBS, TAGLN, MMP14, RER1, EPHB4, BMI1, ADH1B, UPRT, DVL2, CCL20, TBX1, DKK2, AKAP12, B2M, POLD1, PYGB, TFPI2,
EZH2, LEPR, PYGL, FZD6, NBPF10, B3GAT1, CARD17P, CDAN1, CHPF, HLA-C, FABP6, FTH1, BTRC, NTN4, HSP90AA1, BCL2L11, CST5, MYCL, ADIPOR1, NFKBIA, NKD1, LGALS4, CYP3A4, WNT2, MCM7,
BUB1, SERPINE1, DUSP4, XRCC6, PYGM, MBD4, IL17C, TNFRSF1A, IL4, FAXDC2, PODXL, THBS1, RELA, EPHA2, LGALS3BP, IGF2R, UBXN11, MX1, GSR, ADHFE1, BMP2, GGT1, FTL, ETV4, CES1,
F3, ALCAM, SLCO2A1, SHMT1, LGR6, CD247, BUB1B, MTDH, TCERG1L, CASP2, DAPK1, SHH, ATOH1, NR1H4, XAF1, FOSL1, SIRT1, VCAM1, HPSE, JUP, PXN, STK11, NMT1, MCM2, BAG1,
FUT5, SOX9, ADAM17, PRF1, CCR7, RAD51, HDAC3, TDG, FZD1, CDC25A, NTN3, ZEB2, UTP23, RAD17, ILK, MTSS1, LGMN, NME2, EGFL7, ANGPT2, EZR, MRE11, GOT2, KLK10, BAMBI,
VCL, PTPN13, SATB2, KDM1A, CAV1, TFAP4, RRM2, TWIST1, LGALS1, LYPD3, POU5F1B, BRD8, DRAXIN, AIFM1, CLDN3, MIR203A, ST3GAL3, NOTCH2, CATSPER3, METAP1, NONO, SAPCD2, CDCP1, CTU1, LONP1,
TFRC, MMUT, DPEP1, HSP90B1, CIP2A, PRKDC, EPHA7, FGFR4, TYRO3, SND1, JAG1, PER3, AMACR, LASP1, CCR6, CDH22, CTHRC1, NXN, SMO, MGAM, IL15, NHERF1, AHR, PLA2G1B, METAP1D,
NME4, CD83, CHGA, GGT2P, ALPI, FHL2, RB1, FEM1B, S100A9, APP, MIR19A, WNT10A, ITGB4, KLK6, CDA, WNT6, MNX1, SPRY2, MRGBP, DMKN, CDK6, MYB, GART, CCR4, DLL4,
ALOX12, CD276, CLOCK, XPC, CD80, STK3, TCFL5, ADIPOR2, HP, CCNO, ITGAV, ZNF281, GSTM3, FURIN, GADD45A, ANPEP, PER1, CD79A, FEN1, CHSY3, TNC, NPR1, CREB5, HPR, ACSL5,
IGFBP1, GATA6, S100A11, TXN, HJURP, CEACAM7, NFKB1, IFT38, STAT1, DNAH8, CLDN4, CCND2, PGR, LYVE1, AKR1B1, CXCL10, LCN2, RASSF2, CACYBP, FGFR1, YES1, TENT4A, MAPK1, CCDC68, HSPA9,
MCC, MIR192, CALR, ENDOG, F8, AXL, MIR133B, CDH13, MUC13, TNFRSF10A, KLF5, QKI, MBL2, CTLA4, ANTXR1, LTF, TXNRD1, EPHB1, CD163, KLF10, MMP12, CTTN, CD9, TTR, SELP,
FGFR2, ANXA4, TICAM2, FZD10, KRT8, CBLN4, MIF, XRCC2, MAT2B, MIRLET7B, HNRNPK, NOTCH2NLA, HMGCR, S100P, ALDH1A1, WNT1, VIM, RPL18, VIP, PPP2R1B, RAB1A, GINS4, PAOX, BIRC7, EFNA3,
AKAP10, NME3, TNIK, PIDD1, METAP2, ATF3, PDGFRB, NMU, RDX, CCL2, NOX1, FCGR3A, RETN, LPAR2, ITPRID2, SOX17, TAGLN2, MKI67, BTG4, CALU, CSMD3, NOG, KEAP1, FBN2, CCL21,
SNAI2, HGF, EGFL8, L1CAM, RPS6KB1, MECOM, ING1, SPACA5, ORC6, ANXA2, MAP3K21, NTHL1, EYA4, SNCG, AURKC, MMP13, IFITM1, STK26, HES7, MTUS1, MTHFD1, MCRIP2, FUT7, FGF20, UNC5D,
PRPF6, HABP4, ITGAM, MIR221, WNT11, RAG2, HNRNPM, PIGP, ABI1, GATA5, SP1, TKTL1, DNMT3A, VWF, PRKN, HK2, LGALS8, CYP2S1, DSCAM, RPL27A, OCLN, ST14, ZNF148, CASP5, CNR1,
EIF3H, MIR93, NEIL2, ERCC4, SPINT1, B4GALNT2, CLIC1, MIR183, MAPK12, DICER1, CLDN8, EIF3CL, RGS19, NDUFS7, GOT1, SYP, MUC4, LCT, MYOD1, EFNB2, DUSP6, EIF4E, MBTPS1, NHSL1, CTCF,
UHRF1, IRS2, VIL1, FRZB, JPT1, DUT, EIF2S3, ATG7, PDPN, GUCA2B, PTGES2, OSMR, TPM1, CEACAM8, MYO10, USP22, IL22, SCRN1, MUC12, CLEC3B, WNT2B, RABGAP1, PLS3, CCNA2, IL2RA,
MSN, DIXDC1, INSR, DTL, SFRP4, ITGA3, RNASEL, BCL9, IRS1, EIF4EBP3, SCGB1D1, CCN4, QTRT1, CCND3, FUT8, ZG16B, BTF3, NAA10, MUC6, TRIM28, NME1, PTCH1, WRN, NEU3, ZNF217,
RHOB, HBEGF, UNG, SERPINB3, PPP2CA, ITGA5, FYN, NEIL1, FAT1, GAL, POR, CXCR1, PTPN3, KAT5, RNGTT, TRAPPC4, HMGA2, PAGE5, CDY2A, MASP2, CD59, CYP2A6, CCK, RARB, KLF6,
UBD, TK1, RPS6, NOS2, PSMA7, ANG, HSPD1, EPHB6, AKT2, MTA1, DZIP1, EIF3E, ERCC5, KLK1, MAP3K9, CDK2AP1, MT1G, HOXB8, E2F4, VNN1, PTGER2, TAPBP, RMDN1, C9orf50, THEM6,
DDX28, OR6Y1, PIGK, IGF2BP1, MDK, RASAL1, LAMP1, PCLO, TUBB6, RIOX2, TFF2, MIR22, GJA1, NUAK1, FAP, FABP1, MAP1LC3B, LARS1, STK36, HMOX1, IL1A, SOCS3, GSN, ANAPC10, IL18,
MAP4, DLL1, PLCG1, RPL29, B3GNT6, ADRM1, PYY, HNRNPH2, IHH, DSCC1, TMPRSS4, SPARC, EIF4H, HOXB7, MIR214, PCDH11Y, SKP2, ABCC1, ARHGEF28, CDH5, DUSP5, NDRG1, ELANE, LDHB, PTPRK,
DCN, LAP3, CELSR3, YBX1, MIR96, DECR1, RPSA, PLSCR1, ZNF835, ZNF304, FAM27E5, ZNF490, CWH43, TCEAL9, MRPL16, TLCD5, GLT1D1, ZNF622, DCAF12L2, ANKRD36, RERGL, VSIG10L, RPS6KL1, MRGPRX4, KRTAP12-3,
TCEAL3, TCEAL6, RPUSD2, NUDT7, TMEM240, SLC5A9, CCDC18, PRRG1, RABEP2, SFT2D3, CES4A, SAT1, TOP3A, RPS6KA2, SELL, SLC35F5, DHX16, MFAP3, AK6, UGT2B4, ANKRD50, TMEM69, ZFC3H1, CCDC83, NME9,
FBXW11, SLCO1B3, BNIP3L, CCNH, MAP3K7, SDC1, POU5F1, MAGEA3, CHST4, CHRDL2, SGK1, TM4SF5, EFNB1, AKR1B10, ATAD3A, XPA, SFN, ALDH1B1, MIR15B, SULT1A2, HAS3, ITGA1, RPH3AL, SOX21, ROBO2,
MAPRE1, RYK, FZD8, CASK, AR, SEBOX, MXRA5, FOXO3, MIR222, SLC22A2, DCXR, CTSS, PLA2G3, ETV3, IGLV2-14, RASA1, JAK2, SLC7A5, ASCC3, DPP4, MCM5, GSTA5, LDHA, KLK14, EIF3C,
CD109, S100A8, PLP2, SLCO1B1, BTC, WNT5B, CALB2, CCAR2, NTSR1, PKN1, PTHLH, CXCR3, CDC25B, BCL2L12, CREM, APC2, USP46, BCL2L15, KIAA0753, TJAP1, CDC40, ZDHHC1, DPY19L1, HAS2, NKX2-3,
ADAMTSL3, EPG5, EGLN3, RWDD1, CRY1, ITGA6, HLA-E, PIK3R1, RAD54B, KIF27, HOOK2, C19orf48P, CCNE2, CNRIP1, MPG, RPS27A, FZD5, SLC16A1, PTP4A3, PKLR, PRDM2, LIN28B, RIN1, FZD4, EEF1A1,
MAT2A, MT1F, ACP3, F2RL1, IL13, PCDH11X, PIWIL1, DIDO1, MAGEA1, LRRC24, SLC26A3, CYP2D7, TEK, IDO1, WEE1, DLC1, CD248, PRDX4, SPRY1, TGFB1I1, HCAR2, RFC1, THAP11, GAL3ST4, PTK7,
AHCY, MSI1, CD40, NHERF2, MMP25, SLFN12, CYP2D6, MYLKP1, PPIL1, CCDC88A, STK4, RNF26, PLCE1, PCDH10, NRCAM, NT5E, PROX1, SERPINB5, FN3K, PLAT, CLEC4D, NDUFAF2, ANGPTL4, CD6, IGF2BP3,
EPHA1, BBC3, ATP12A, CHKA, SDF4, ATP4A, NUDT6, HSPA8, AMOTL2, CYP2R1, FADD, MAEL, AKR1C4, CTSL, HNRNPH1, ICAM5, STK31, SART3, EPHA8, CHI3L1, NUP88, EFNA2, CAMKV, MRPS7, ADGRB2,
ROS1, VANGL2, MRPS11, MARCKS, IER5L, SAYSD1, DZIP1L, ATXN7L1, SEMA6C, SPINK1, DEFA5, CHRM3, GPX3, NLRP6, TP63, SDC2, MPIG6B, CA1, IFNB1, SLC6A7, ERH, SPTA1, ZKSCAN3, LRRC25, ATP5F1A,
G3BP1, TCN2, SMYD3, FSCN3, RBM39, CTPS2, HDAC6, KLK7, ST3GAL1, NAMPT, OR4F29, FGF1, LTBP4, LRP6, RPL3, GLI2, PLAUR, RSPO1, HAPLN1, CMTM2, MELK, TLR5, IFITM3, SPART, RAD50,
RCC1, TP73, PTTG1, TIPIN, RSPO3, ELAC2, IGHA1, NUDT1, PALM2AKAP2, MT1X, IFNG, CLDN18, NME1-NME2, FGF7, EBAG9, PHACTR3, ANXA3, LAMP3, ITIH5, B4GALNT1, PSD, IGFBP6, RGMA, ADH4, PGRMC1,
UHRF2, FUT2, ABHD2, CD151, FAM107B, TEKT5, TAF1B, CCR2, RNASEH2A, CEMIP, CTBP1, HOXB9, IL1RN, PIWIL2, AFAP1L1, TAC1, LRATD2, GPR137, GMDS, PAK4, CXCR6, NOB1, RRM1, MIR25, CSMD1,
TM4SF1, FZD2, RALA, FARS2, SLC22A3, CENPA, RETREG1, SRP68, FSCN2, TGFB2, LOXL3, NUMB, TRAK1, CD58, LGR4, PIGF, ATG5, MGP, CD27, TLR2, ZIK1, ARHGAP30, RPS23, HMGA1, CCN5,
KHDRBS1, SH3RF2, RXRA, CDKN2B, ULBP2, PRSS37, RBM38, HNRNPA1, PLA2G4A, RTN4R, AQP3, CXCL16, GALNT15, SLC39A14, AGO4, CXCL5, PRRG4, DAP, ACE, CYP2B6, HEY1, MYD88, SERPINB6, GAGE12G, ANGPT1,
PTS, TRAF3, KIF2C, HTR3A, KLHDC1, IL36RN, MRPL21, RNF152, GNAI2, TLE6, PSMC6, MICA, MEGF6, GSPT2, LRRC3B, CAMK2N2, CCM2, HSD17B1, EDA2R, SHROOM2, RBM3, CALD1, PLBD2, STK35, CD69,
WDCP, MPO, IL17A, CREB1, CES3, PLEKHA8, SRI, NMT2, LAPTM4B, BRD7, DMBT1, TLR9, THBS2, TMED3, EDAR, RAB5IF, CCNG2, FLT3, ACLY, TPT1, CFH, SLC6A1, ZKSCAN7, LYN, NRP1,
EIF2S1, HES6, IGSF9, AGR2, DLGAP5, PPM1L, TM7SF3, CDY1B, IFNA14, CHST7, ADH1A, NOC3L, ENTR1, B3GALT5, ABO, ANAPC5, MYL12A, CEP55, ZFYVE21, GPR15LG, CDC20, EEF1B2, KIF18A, DIP2B, XBP1,
FICD, SLC50A1, ADAM10, FCGR1A, IGFBPL1, CCL19, OGA, SLC22A9, ESM1, CKS2, MYO1A, NAPSA, SLC5A7, YWHAE, CD226, S1PR1, AGER, AQP5, UGT2B28, CTNNBIP1, TNFRSF10D, MAP3K3, MTA2, EFNA1, PES1,
GATA4, CD19, ERAS, MIR27B, KISS1, PRDX2, EPHA3, CHD5, STC2, DESI2, NEDD4, LRRC28, PLSCR2, TRAF3IP3, RRM2B, PTK2, TNFRSF19, MIB1, RAB32, CAMK2N1, CXCL2, TNFRSF6B, MAP2, ARHGDIB, USHBP1,
SAC3D1, ITGB3, FOXM1, EIF5A, DDIT3, CFLAR, ENG, FOXQ1, MYO18B, CEBPB, TNFSF9, APOBEC1, SPHK2, HES3, IKBKB, GLI3, MAPK15, SMAGP, DSTN, MFGE8, ABCC4, STX1A, PRDX5, PRL, OXA1L,
PIGR, STRADB, TPX2, TGFB3, CCN1, EPS8, ZNF143, GJD3, NEK2, SLC5A5, TRPV6, PPIA, CSNK1A1, FMN2, FOXF1, ROBO1, CAPN9, PRAC1, HMX2, PI3, FDXR, CHD6, YWHAZ, CASP10, S100A10,
ART1, DKKL1, CYP19A1, VCAN, GAL3ST3, SLC10A3, MORN2, CEACAM4, FGFBP1, CA2, GDF10, WNT3, GHRL, CDK5RAP3, FFAR2, APPL1, TRRAP, TP53TG3, RUVBL2, DGCR8, LUM, RPS6KA6, E2F1, F10, PDIK1L,
FOLH1, ODAD3, MIER3, EDRF1, ETS2, HFE, CDH11, EVI2B, FOLR1, GAS7, PDGFB, HIPK2, PHB1, MAPKAPK3, PRR15, COMMD10, PCDHG@, LMTK3, ID1, MAP7, NR4A2, SOX4, EPAS1, PLD2, ENO2,
HDAC5, DHX32, LMBR1L, BUB3, MICU3, MICU2, WT1, APMAP, PLK3, SNX1, PTPRM, MIR210, LMNB1, LRP5, DCLK3, ELF3, SRSF1, PFKFB3, HEPHL1, TRMT9B, SEMA4G, ATIC, GNB5, ADA, BARD1,
TAMALIN, SPDEF, CREBBP, TUBB, ADAMTS15, PTBP1, MAP3K2, UQCR10, MAP2K1, PDGFRA, STC1, AGO3, THSD1, NIBAN3, INHBB, PINX1, EDN1, YY1, ACVR2B, SULF1
